microRNA set: GTP binding (GO:0005525)
Species: Rattus norvegicus
Database: miEAA, GO Annotations indirect mature

microRNAs (22):
rno-let-7a-5p, rno-let-7d-3p, rno-miR-1-3p, rno-miR-10b-5p, rno-miR-124-3p, rno-miR-133a-5p, rno-miR-138-5p, rno-miR-141-3p, rno-miR-15b-5p, rno-miR-16-5p, rno-miR-181a-5p, rno-miR-181b-5p, rno-miR-195-5p, rno-miR-200a-3p, rno-miR-214-3p, rno-miR-218a-5p, rno-miR-23a-3p, rno-miR-23b-3p, rno-miR-290, rno-miR-324-5p, rno-miR-328a-3p, rno-miR-382-5p
